GO term: pancreatic juice secretion
Species: Canis lupus familiaris
Database: Gene Ontology annotations
Description: The regulated release of pancreatic juice by the exocrine pancreas into the upper part of the intestine. Pancreatic juice is slightly alkaline and contains numerous enzymes and inactive enzyme precursors including alpha-amylase, chymotrypsinogen, lipase, procarboxypeptidase, proelastase, prophospholipase A2, ribonuclease, and trypsinogen. Its high concentration of bicarbonate ions helps to neutralize the acid from the stomach.
Identifier: GO:0030157
Parent terms: is a body fluid secretion; is a digestive system process; is a secretion by tissue
Aspect: biological process
Evidence codes: IEA electronic annotation

Genes annotated directly (1):
- AQP1 (aquaporin 1): involved in, IEA
